Organism: Homo sapiens
Source: TFLink, small- and large-scale evidence

Targets (11):
APBB3, ATPSCKMT, EPS8, ESR1, FAM20B, KANSL1, PPIB, RHO, SLC35A4, STX7, XPNPEP1

Transcription factor: NR2E3 (nuclear receptor subfamily 2 group E member 3)
